Organism: Drosophila melanogaster
Source: Gene Ontology annotations
Aspect: cellular component
Evidence codes: IBA biological aspect of ancestor; IEA electronic annotation; ISS sequence or structural similarity; NAS non-traceable author statement

Genes annotated directly (9):
- Pop1: part of, NAS PMID:31287870; IEA; IBA
- Pop4: part of, NAS PMID:31287870; ISS
- Pop5: part of, NAS PMID:31287870; ISS; IBA
- Rpp14a: part of, NAS PMID:31287870
- Rpp14b: part of, NAS PMID:31287870
- Rpp20: part of, NAS PMID:31287870; IEA; ISS
- Rpp21: part of, NAS PMID:31287870; IBA
- Rpp25: part of, NAS PMID:31287870
- Rpp30 (RNaseP protein p30): part of, NAS PMID:31287870; IBA

GO term: nucleolar ribonuclease P complex
A ribonuclease P complex located in the nucleolus of a eukaryotic cell, where it catalyzes the 5' endonucleolytic cleavage of precursor tRNAs to yield mature tRNAs. Eukaryotic nucleolar ribonuclease P complexes generally contain a single RNA molecule that is necessary but not sufficient for catalysis, and several protein molecules.
Identifier: GO:0005655
Synonyms: nucleolar RNase P complex
Parent terms: is a multimeric ribonuclease P complex; is a nuclear protein-containing complex; part of nucleolus
